Organism: Homo sapiens
Source: Gene Ontology annotations
Aspect: biological process
Evidence codes: IEA electronic annotation; TAS traceable author statement

Genes annotated directly (4):
- SLC17A9 (solute carrier family 17 member 9): involved in, IEA
- SLC22A1 (solute carrier family 22 member 1): involved in, TAS; IEA
- SLC22A3 (solute carrier family 22 member 3): involved in, TAS
- SLC22A2 (solute carrier family 22 member 2): involved in, TAS; IEA

Further genes annotated to more specific terms (37):
ABCC11, ABCC4, ABCC5, ADCY10, AQP9, LRRC8A, LRRC8B, LRRC8C, LRRC8E, SHOC2, SLC19A1, SLC25A16, SLC25A17, SLC25A23, SLC25A24, SLC25A26, SLC25A31, SLC25A4, SLC25A41, SLC25A42, SLC25A47, SLC25A5, SLC25A51, SLC25A52, SLC25A53,
SLC25A6, SLC28A1, SLC28A2, SLC28A3, SLC29A1, SLC29A2, SLC29A3, SLC33A1, SLC35B2, SLC35B3, SLC43A3, SLC46A2

GO term: purine-containing compound transmembrane transport
The process in which a purine-containing compound is transported across a membrane. A purine-containing compound is any compound that contains purine or a formal derivative thereof.
Identifier: GO:0072530
Synonyms: purine-containing compound membrane transport
Parent terms: is a transmembrane transport; is a nitrogen compound transport
Child terms with annotated genes: purine nucleoside transmembrane transport (5); acetyl-CoA transmembrane transport (1); coenzyme A transmembrane transport (3); NAD transmembrane transport (5); mitochondrial ADP transmembrane transport (5); purine nucleotide import into lysosome (1); 5'-adenylyl sulfate transmembrane transport (2); 3'-phospho-5'-adenylyl sulfate transmembrane transport (2); guanine nucleotide transmembrane transport (11); purine nucleobase transmembrane transport (8); mitochondrial ATP transmembrane transport (8)
